Disease: muscular dystrophy, congenital hearing loss, and ovarian insufficiency syndrome
Species: Homo sapiens
Database: GenCC gene-disease validity submissions
Identifier: MONDO:0859189

Genes (1):
- GGPS1 (geranylgeranyl diphosphate synthase 1): strong (autosomal recessive, Labcorp Genetics (formerly Invitae)) PMID:28357594 PMID:28467865; strong (autosomal recessive, PanelApp Australia) PMID:32403198
